Organism: Mus musculus
Source: Gene Ontology annotations
Aspect: biological process
Evidence codes: IMP mutant phenotype; ISO sequence orthology

Genes annotated directly (2):
- Gsk3a (glycogen synthase kinase 3 alpha): involved in, IMP PMID:20516643
- Nos1 (nitric oxide synthase 1, neuronal): acts upstream of, ISO

GO term: positive regulation of adenylate cyclase-activating adrenergic receptor signaling pathway
Any process that activates or increases the frequency, rate or extent of the adenylate cyclase-activating adrenergic receptor protein signaling pathway. An adrenergic receptor signaling pathway is the series of molecular signals generated as a consequence of an adrenergic receptor binding to one of its physiological ligands.
Identifier: GO:0071879
Synonyms: positive regulation of adrenergic receptor signalling pathway
Parent terms: is a positive regulation of G protein-coupled receptor signaling pathway
Regulates: positively regulates adrenergic receptor signaling pathway
